atrioventricular valve development
Mus musculus, Gene Ontology annotations

The progression of the atrioventricular valve over time, from its formation to the mature structure.

Identifier: GO:0003171
Synonyms: AV valve development
Parent terms: is a heart valve development
Child terms with annotated genes: mitral valve development (17); tricuspid valve development (9); atrioventricular valve morphogenesis (28)
Aspect: biological process
Evidence codes: IMP mutant phenotype

Genes annotated directly (6):
- Aplnr (apelin receptor): involved in, IMP PMID:23603510
- Bmpr1a (bone morphogenetic protein receptor, type 1A): involved in, IMP PMID:11854453
- Hey2 (hairy/enhancer-of-split related with YRPW motif 2): acts upstream of or within, IMP PMID:15297376
- Lrp1 (low density lipoprotein receptor-related protein 1): acts upstream of or within, IMP PMID:32546759
- Pitx2 (paired-like homeodomain transcription factor 2): acts upstream of or within, IMP (results in development of atrioventricular canal) PMID:18292603
- Tbx20 (T-box 20): involved in, IMP PMID:21983003

Further genes annotated to more specific terms (28):
Acvr1, Adamts19, Axin2, Bmp2, Bmpr2, Ccn1, Dchs1, Efna1, Gata4, Gja5, Hey1, Heyl, Lix1l, Mdm2, Mdm4, Naglu, Notch1, Olfm1, Slit3, Smad4, Smad6, Sox4, Tbx5, Tgfb2, Tgfbr2,
Twist1, Zfpm1, Zfpm2
